long-chain fatty acid binding
Canis lupus familiaris, Gene Ontology annotations

Binding to a long-chain fatty acid. A long-chain fatty acid has an aliphatic tail containing 13 to 22 carbons.

Identifier: GO:0036041
Synonyms: long chain fatty acid binding
Parent terms: is a fatty acid binding
Child terms with annotated genes: icosatetraenoic acid binding (1); oleic acid binding (1); linoleic acid binding (1)
Aspect: molecular function
Evidence codes: IBA biological aspect of ancestor; IEA electronic annotation; ISS sequence or structural similarity

Genes annotated directly (4):
- FABP2 (fatty acid binding protein 2): enables, IEA
- FABP9 (fatty acid binding protein 9): enables, IBA
- PRR7 (proline rich 7, synaptic): enables, IEA
- UCP1 (uncoupling protein 1): enables, IEA; ISS

Further genes annotated to more specific terms (3):
ALOX5AP, PPARD, SCP2
